GO0070412 r smad binding
Mus musculus, miEAA, miRWalk GO mature

microRNAs (16):
- mmu-miR-16-5p
- mmu-miR-136-5p
- mmu-miR-18a-5p
- mmu-miR-7b-5p
- mmu-miR-451a
- mmu-miR-140-5p
- mmu-miR-24-3p
- mmu-miR-15a-5p
- mmu-miR-23b-3p
- mmu-miR-200a-3p
- mmu-miR-324-3p
- mmu-miR-9-5p
- mmu-miR-27b-3p
- mmu-miR-455-3p
- mmu-miR-155-5p
- mmu-miR-122-5p
